# response to ischemia (GO:0002931)

Organism: Homo sapiens
Source: miEAA, GO Annotations mature

microRNAs (1):
hsa-miR-195-5p
